Organism: Saccharomyces cerevisiae S288C
Source: Alliance of Genome Resources disease annotations
Evidence codes: IEA electronic annotation; ISS sequence or structural similarity

Associated genes (12):
- ALG1 (chitobiosyldiphosphodolichol beta-1,4 mannosyltransferase): implicated, ISS based on ALG1 (Hsa) PMID:14709599; ISS based on ALG1 (Hsa) PMID:14973778; ISS based on ALG1 (Hsa) PMID:22966035
- ALG12 (dolichyl-P-Man:Man(7)GlcNAc(2)-PP-dolichol alpha-1,6-mannosyltransferase): implicated, ISS based on ALG12 (Hsa) PMID:12217961
- ALG5 (dolichyl-phosphate beta-glucosyltransferase): implicated, ISS based on ALG5 (Hsa) PMID:10359825
- ALG6 (dolichyl-P-Glc:Man(9)GlcNAc(2)-PP-dolichol alpha-1,3-glucosyltransferase): implicated, ISS based on ALG6 (Hsa) PMID:10359825; ISS based on ALG6 (Hsa) PMID:10914684; ISS based on ALG6 (Hsa) PMID:10924277
- ALG8 (dolichyl-P-Glc:Glc1Man(9)GlcNAc(2)-PP-dolichol alpha-1,3-glucosyltransferase): implicated, ISS based on ALG8 (Hsa) PMID:15235028
- ALG9 (dolichyl-P-Man:Man(6)GlcNAc(2)-PP-dolichol alpha-1,2-mannosyltransferase): implicated, ISS based on ALG9 (Hsa) PMID:15148656; ISS based on ALG9 (Hsa) PMID:15945070
- DFG10 (putative polyprenol reductase): implicated, ISS based on SRD5A3 (Hsa) PMID:20637498
- ENV9 (Env9p): implicated via orthology, IEA based on DHRSX (Hsa)
- PMI40 (mannose-6-phosphate isomerase PMI40): implicated via orthology, IEA based on Mpi (Mmu)
- RFT1 (glycolipid translocation protein): implicated, ISS based on RFT1 (Hsa) PMID:18313027
- SEC53 (phosphomannomutase SEC53): implicated via orthology, IEA based on Pmm2 (Dme), Pmm2 (Mmu)
- SEC59 (dolichol kinase): implicated, ISS based on DOLK (Hsa) PMID:17273964

Further genes annotated to more specific terms (13):
ALG13, WBP1, ALG3, ALG2, ALG11, DPM1, PGM2, STT3, ALG7, OST3, OST6, NUS1, PGM1

Disease: congenital disorder of glycosylation type I
A congenital disorder of glycosylation characterized by under-glycosylated serum glycoproteins.
Identifier: DOID:0050570
Synonyms: congenital disorder of glycosylation type 1
Parent terms: is a congenital disorder of glycosylation
Child terms with annotated genes: developmental and epileptic encephalopathy 36 (1); congenital disorder of glycosylation Ia (1); congenital disorder of glycosylation Iaa (1); congenital disorder of glycosylation Ib (1); congenital disorder of glycosylation Ic (1); congenital disorder of glycosylation Id (1); congenital disorder of glycosylation Ie (1); congenital disorder of glycosylation Ig (1); congenital disorder of glycosylation Ih (1); congenital disorder of glycosylation Ii (1); congenital disorder of glycosylation Ij (1); congenital disorder of glycosylation Ik (1); congenital disorder of glycosylation Il (1); congenital disorder of glycosylation Im (1); congenital disorder of glycosylation In (1); congenital disorder of glycosylation Ip (1); congenital disorder of glycosylation Iq (1); congenital disorder of glycosylation Ir (1); congenital disorder of glycosylation It (2); congenital disorder of glycosylation Iw (1); congenital disorder of glycosylation Ix (1); congenital disorder of glycosylation Icc (2)
